pigmented epithelial cell
Danio rerio, ZFIN single-gene phenotypes, by affected structure or process

Identifier: ZFA:0009241
Synonyms: pigmented epithelial cells
Parent terms: is a anatomical entity; is a columnar/cuboidal epithelial cell
Aspect: zebrafish anatomy

Genes whose perturbation gives this phenotype (3):
- chm (CHM Rab escort protein): (inclusion body increased amount) chm<ru848/ru848> ZDB-PUB-040216-2; (vacuolated) chm<ru848/ru848> ZDB-PUB-070330-8
- unm_t32237: (located in retinal inner plexiform layer) unm_t32237<t32237/t32237> ZDB-PUB-101122-13
- prkci (protein kinase C, iota): (shape) WT + MO1-prkci ZDB-PUB-070210-6; (pigment granule mislocalised) WT + MO1-prkci ZDB-PUB-070210-6; (pigment granule mislocalised) prkci<m567/m567> ZDB-PUB-070210-6; 1 more
